# Aortic Aneurysm, Ruptured

Organism: Homo sapiens
Source: DisGeNET, all sources
Class: Disease or Syndrome

Score 0.3 or more (5):
ATP7A, FBN1, MMP2, MMP9, VKORC1

Score 0.1 to 0.3 (4):
- SERPINE1 (serpin family E member 1)
- AOC3 (amine oxidase copper containing 3)
- KLF15 (KLF transcription factor 15)
- EFEMP2 (EGF-like fibulin extracellular matrix protein 2)

Score below 0.1, mostly text-mined (4):
- AGT (angiotensinogen)
- IL6R (interleukin 6 receptor)
- MMP8 (matrix metallopeptidase 8)
- RGS1 (regulator of G protein signaling 1)

UMLS: C0741160
